Organism: Rattus norvegicus
Source: Gene Ontology annotations
Aspect: biological process
Evidence codes: IDA direct assay; ISO sequence orthology; ISS sequence or structural similarity

Genes annotated directly (3):
- Ctsl (cathepsin L): involved in, ISS
- Pcsk2 (proprotein convertase subtilisin/kexin type 2): involved in, ISO
- Cpe (carboxypeptidase E): involved in, IDA PMID:6326144

GO term: enkephalin processing
The formation of mature enkephalin, a pentapeptide hormone involved in regulating pain and nociception in the body by proteolytic processing of enkephalin propeptide.
Identifier: GO:0034230
Synonyms: enkephalin formation; peptide enkephalin formation; peptide enkephalin processing
Parent terms: is a peptide hormone processing
